JNK Inhibitor V
Homo sapiens, DSigDB

Evidence: kinase inhibitor profiling, RBC panel

Targets (5):
- GSK3A (glycogen synthase kinase 3 alpha): 2.43% of control activity at 0.5uM
- GSK3B (glycogen synthase kinase 3 beta): 6.2% of control activity at 0.5uM
- MUSK (muscle associated receptor tyrosine kinase): 14.8% of control activity at 0.5uM
- PIM1 (Pim-1 proto-oncogene, serine/threonine kinase): 11.58% of control activity at 0.5uM
- PIM3 (Pim-3 proto-oncogene, serine/threonine kinase): 3.74% of control activity at 0.5uM
